Organism: Homo sapiens
Source: Human Reference Atlas ASCT+B tables
Organ: liver
References: PMID:21262470; https://doi.org/10.3748/wjg.v12.i22.3523

Gene markers (1):
TUBB3

Protein markers (2):
S100, TRPV1

Cell type: neuron cell, liver
Located in: nerve
